mitotic spindle elongation with incomplete, unequal mitotic sister chromatid segregation and unseparated DNA
Schizosaccharomyces pombe, PomBase single-locus phenotype annotations

A cellular process phenotype in which mitotic spindle elongation begins, but mitotic sister chromatid segregation stops before completing separation of chromosomes, and DNA remains in a single mass at or near the midpoint of the mitotic spindle.

Identifier: FYPO:0001273
Synonyms: mitotic spindle elongation with incomplete, unequal mitotic sister chromatid segregation and unseparated DNA during vegetative growth
Parent terms: is a incomplete, unequal mitotic sister chromatid segregation; is a mitotic spindle elongation without chromosome separation

Genes whose perturbation gives this phenotype (3):
- cbf11 (DNA-binding transcription factor, CBF1/Su(H)/LAG-1 family Cbf11): cbf11delta (deletion, microscopy) PMID:37288768
- mal2 (kinetochore protein mal2): mal2-1 (amino_acid_mutation, Not assayed or wild type, microscopy) PMID:8887647; mal2delta (deletion, microscopy) PMID:8887647
- sos7 (protein sos7): sos7-+6 (amino_acid_insertion, Not assayed or wild type, microscopy) PMID:22711988; sos7-delta7 (partial_amino_acid_deletion, Not assayed or wild type, microscopy) PMID:22711988; sos7-178 (amino_acid_mutation, Not assayed or wild type, microscopy) PMID:22711988
